Organism: Danio rerio
Source: FishEnrichr library GO Biological Process GeneRIF
Set type: genes linked to the term through PubMed papers that mention both

Genes (13):
- dkk1b (dickkopf WNT signaling pathway inhibitor 1b)
- fbln1 (fibulin 1)
- foxi3a (forkhead box I3a)
- hmcn2 (hemicentin 2)
- il6 (interleukin 6 (interferon, beta 2))
- il6r (interleukin 6 receptor)
- il6st (interleukin 6 cytokine family signal transduce)
- kank3 (KN motif and ankyrin repeat domains 3)
- llgl2 (LLGL scribble cell polarity complex component 2)
- mmp15a (matrix metallopeptidase 15a)
- mmp15b (matrix metallopeptidase 15b)
- myh10 (myosin, heavy chain 10, non-muscle)
- prkci (protein kinase C, iota)

Gene set: regulation of epidermis development (GO:0045682)
